Organism: Homo sapiens
Source: Enrichr library DepMap CRISPR GeneDependency CellLines 2023
Set type: genes whose CRISPR knockout reduces the fitness of a cancer cell line
Resource: https://depmap.org/

Genes (327):
BRCA1, CTAGE9, ALDOC, ATN1, RFWD3, COA5, TMEM240, MAPRE1, CYC1, RHPN1, CPAMD8, ICE2, PXMP2, MYO18A, BARD1, LYL1, CCDC77, TNS2, MPRIP, MDM2, C1D, MTFMT, KIAA2013, CERCAM, CALML6,
UBE2E3, OS9, POLH, PSTK, RPS6KC1, BLTP2, KIAA1143, CS, BRCA2, KREMEN2, MUC20, PSMD9, TOR4A, UFM1, IPPK, LSM12, RCC1L, CEMP1, NFKBIA, DNM1, SLC25A10, ZNF385A, PTK6, RCOR1, PALB2,
EFNA3, ZFC3H1, CNOT9, FRG2C, H1-2, CIART, GOLGA6B, ATXN7L3, CLCC1, WDR76, TEDC2, COQ2, PAQR4, TMPO, KRAS, PDCD5, ZNF486, ATG10, TPGS1, MUS81, PRODH, C4orf46, PLEKHJ1, H2BC18, JMJD6,
SCARF1, TWF1, TXNRD1, BCDIN3D, NISCH, ENSA, RPL41, PCGF1, CIAO2A, NIPBL, PHC1, APH1A, STRC, NPEPPS, LIN7C, MOG, SGCA, LCE3A, POM121, PRDX2, SAFB, ATXN2, SLC31A1, TYRP1, SLC25A22,
CNIH4, CCNL2, MARCHF9, SUZ12, CTNNB1, CCDC62, TRIM61, TPH2, MEMO1, LRRC45, SPIC, EPC2, SCYL1, OR2T2, DFFB, MEX3A, NDUFB4, MYRF, CDK5RAP2, SS18, RAC3, CERS2, COX11, PCM1, HCFC1R1,
YPEL1, PLEC, FANCM, TADA3, NME2, PTGES2, SIGMAR1, TAF5L, SSBP3, XIAP, DAND5, MZT2A, EXT1, DGCR6, C17orf58, TMEM184A, SEPHS2, CKS2, COIL, RING1, GLRX3, SVBP, CRYBA1, DNAJA1, ABHD11,
SCG5, GLI4, NUDCD2, SLC4A1AP, CZIB, CD276, MEIOC, RAB34, RSAD1, TACC3, RAB11A, FANCI, LGALS7B, DUSP26, PROCA1, SSBP4, DNAJB6, IRS2, RSRC2, BIRC2, P2RX2, IGF2BP2, SMIM7, EPOP, MMP25,
SELENOO, LCN6, GJC3, MED19, ARF3, SH3BP5L, DDN, MT1G, STAC3, SNAI2, CCNG1, THOC6, CSH2, PCNX3, UBE2O, TSPYL1, LGALS3BP, TMSB10, THRAP3, LENG8, OR4N2, LGALS9B, CORO6, ELL3, CCDC43,
SRRM2, PSMG1, LLPH, SLC25A51, C19orf44, EIF4H, DAXX, BORCS8, SPAG5, SUPT20H, CDKN2AIP, LRRC37A2, GOLGA6D, AURKAIP1, JAZF1, SRRD, BRIP1, TMEM276, PTTG1, RPP25L, METTL15, CHRNG, RAD54L2, S100A11, XRRA1,
GTSF1, RNF212, H3C1, HAPLN2, XYLT2, ATP5MC1, RANBP1, DPM2, MCTP1, TMEM167A, DBNDD1, CDC25A, SLC3A2, PPP1R3E, PDP2, CIZ1, GOT2, RSPH9, UQCRQ, PPM1D, SETD1B, NDUFA6, ALKBH4, TXNL1, MRPL50,
CENPX, KNTC1, LTN1, EEF1AKMT3, CLDN6, GPX8, UQCRB, TAF1D, ZNF511, YAP1, PAQR6, BBLN, PRKRIP1, FRG1, FAAP100, LCN8, MMP23B, PDCD6, ADSS2, KLF16, KRTAP10-9, FANCF, SLFNL1, SLC35B2, INHBE,
SSX5, MRPS28, PSAT1, REV3L, RANBP9, FOXRED2, UBAP2L, XRCC2, PRR7, MT2A, DAP, GIT1, H3C4, OTUD6B, SINHCAF, TRIM46, DVL1, FAAP20, LIMD2, FAM50A, NDUFS2, PSMF1, SLC25A38, C8orf33, USP17L13,
EIF3L, HAP1, NABP2, TNFRSF8, FANCL, RDM1, PYGM, NAGLU, SCNM1, PIGS, DAGLB, ASCC3, SAP130, UBA5, THAP5, CACNB3, CDCA3, LRRC37A3, TLCD1, GLI1, CREBBP, CITED4, NUFIP2, TRAF4, MAFK,
ATP23, MON2

Gene set: SCS-214
